Organism: Homo sapiens
Source: Harmonizome

ITGA11, ITGB1 (integrin alpha11-beta1 complex; An integrin complex that comprises one alpha11 subunit and one beta1 subunit. (Gene Ontology, GO_0034681))
OSGEP, OSGEPL1, TP53RK (ekc/keops complex; A protein complex proposed to be involved in transcription as well as promoting telomere uncapping and telomere elongation. For example, in Saccharomyces cerevisiae the complex contains Bud32p, Kae1p, Gon7p, Cgi121p, and Pcc1p. (Gene Ontology, GO_0000408))
INSR, IRS1, SORBS1 (insulin receptor complex; A disulfide-bonded, heterotetrameric receptor complex. The alpha chains are entirely extracellular, while each beta chain has one transmembrane domain. The ligand binds to the alpha subunit extracellular domain and the kinase is associated with the beta subunit intracellular domain. (Gene Ontology, GO_0005899))
ITGA2, ITGB1, LYN (integrin alpha2-beta1 complex; An integrin complex that comprises one alpha2 subunit and one beta1 subunit. (Gene Ontology, GO_0034666))
SDHA, SDHB, SDHC, SDHD (succinate dehydrogenase complex; A multimeric complex which consists of flavoprotein (subunit A ; InterPro:IPR003952), iron-sulfur protein (subunit B) and membrane-bound cytochrome b560 (subunit C; InterPro:IPR000701). In some Archaea, the membrane-bound subunits (C or C and D) do not necessarily contain heme. Membrane-bound subunits can bind or react with quinones. (Gene Ontology, GO_0045281))
DHTKD1, DLST, OGDH, OGDHL (oxoglutarate dehydrogenase complex; A complex of multiple copies of three enzymatic components: oxoglutarate dehydrogenase (lipoamide) ; EC:1.2.4.2 (E1), dihydrolipoamide S-succinyltransferase ; EC:2.3.1.61 (E2) and dihydrolipoamide dehydrogenase ; EC:1.8.1.4 (E3); catalyzes the overall conversion of 2-oxoglutarate to succinyl-CoA and carbon dioxide (CO2). (Gene Ontology, GO_0045252))
ITGA9, ITGB1 (integrin alpha9-beta1 complex; An integrin complex that comprises one alpha9 subunit and one beta1 subunit. (Gene Ontology, GO_0034679))
ACTR2, CALD1, GSN, WASL (actin cap; Polarized accumulation of cytoskeletal proteins (including F-actin) and regulatory proteins in a cell. An example of this is the actin cap found in Saccharomyces cerevisiae. (Gene Ontology, GO_0030478))
ITGA6 (integrin alpha6-beta4 complex; An integrin complex that comprises one alpha6 subunit and one beta1 subunit. (Gene Ontology, GO_0034676))
PSMC5, UBQLN4 (nuclear proteasome complex; A proteasome found in the nucleus of a cell. (Gene Ontology, GO_0031595))
ITGA3, ITGB1 (integrin alpha3-beta1 complex; An integrin complex that comprises one alpha3 subunit and one beta1 subunit. (Gene Ontology, GO_0034667))
FCER1G, MS4A2 (fc-epsilon receptor i complex; A protein complex composed of an Fc-epsilon RI alpha chain and an Fc-epsilon RI gamma chain dimer with or without an Fc-episilon RI beta chain and additional signaling components. The complex functions primarily as an activating receptor for IgE. (Gene Ontology, GO_0032998))
BRF1 (transcription factor tfiiib complex; A transcription factor complex that is involved in regulating transcription from RNA polymerase III (Pol III) promoters. TFIIIB contains the TATA-binding protein (TBP) and two Pol III-specific proteins, B'' and BRF. (Gene Ontology, GO_0000126))
HADHA, HADHB (fatty acid beta-oxidation multienzyme complex; A multienzyme complex possessing three kinds of enzymes that catalyze the chain reactions in the fatty acid beta-oxidation cycle, enoyl-CoA hydratase (ECH), 3-hydroxyacyl-CoA dehydrogenase (HACD), and acetyl-CoA C-acyltransferase (KACT). (Gene Ontology, GO_0036125))
GTF2F1, GTF2F2 (transcription factor tfiif complex; A general transcription initiation factor which in humans consists of a heterodimer of an alpha and a beta subunit. Helps recruit RNA polymerase II to the initiation complex and promotes translation elongation. (Gene Ontology, GO_0005674))
ATF4, CREB1 (atf4-creb1 transcription factor complex)
RPL38 (eukaryotic 80s initiation complex; A protein complex composed of the large and small ribosomal subunits, methionyl-initiatior tRNA, and the capped mRNA. The initiator tRNA is positioned at the ribosomal P site at the AUG codon corresponding to the beginning of the coding region. (Gene Ontology, GO_0033291))
IGF1, IGFBP3, IGFBP5 (growth factor complex; A protein complex that has growth factor activity. (Gene Ontology, GO_0036454))
ITGA5, ITGB3, VTN (alphav-beta3 integrin-vitronectin complex; A protein complex that consists of an alphav-beta3 integrin complex bound to vitronectin. (Gene Ontology, GO_0071062))
B4GALT1, CAMP, DEFB126, OVGP1 (external encapsulating structure; A structure that lies outside the plasma membrane and surrounds the entire cell. (Gene Ontology, GO_0030312))
ITGA4, ITGB7 (integrin alpha4-beta7 complex; An integrin complex that comprises one alpha4 subunit and one beta7 subunit. (Gene Ontology, GO_0034669))
DHX15, GCFC2, TFIP11 (post-mrna release spliceosomal complex; A spliceosomal complex that is formed following the release of the spliced product from the post-spliceosomal complex and contains the excised intron and three snRNPs, including U5. (Gene Ontology, GO_0071014))
ERI1, LSM11, SLBP, SNRPB, SYNCRIP, YBX1 (histone pre-mrna 3'end processing complex; A ribonucleoprotein that binds to specific sites in, and is required for cleavage of, the 3'-end of histone pre-mRNAs. The complex contains the U7 snRNP and additional proteins, including the stem-loop binding protein (SLBP) and the exonuclease 3'hExo/Eri-1. (Gene Ontology, GO_0071204))
ADAM8 (alpha9-beta1 integrin-adam8 complex; A protein complex that consists of an alpha9-beta1 integrin complex bound to the transmembrane metallopeptidase ADAM8. (Gene Ontology, GO_0071133))
DGCR8, DROSHA (ribonuclease iii complex; A protein complex which is capable of ribonuclease III activity. (Gene Ontology, GO_1903095))
ITGA7, ITGB1 (integrin alpha7-beta1 complex; An integrin complex that comprises one alpha7 subunit and one beta1 subunit. (Gene Ontology, GO_0034677))
ERLEC1, MAN1B1, OS9, RHBDD1 (endoplasmic reticulum quality control compartment; A subcompartment of the endoplasmic reticulum in which proteins with improper or incorrect folding accumulate. Enzymes in this compartment direct proteins with major folding problems to translocation to the cytosol and degradation, and proteins with minor folding problems to the ER, to interact with chaperon proteins. (Gene Ontology, GO_0044322))
HPS4 (platelet dense granule; Electron-dense granule occurring in blood platelets that stores and secretes adenosine nucleotides and serotonin. They contain a highly condensed core consisting of serotonin, histamine, calcium, magnesium, ATP, ADP, pyrophosphate and membrane lysosomal proteins. (Gene Ontology, GO_0042827))
DNA2, POLG (gamma dna polymerase complex; A DNA polymerase complex consisting of a large subunit, responsible for the catalytic activities, and a small accessory subunit. Functions in the replication and repair of mitochondrial DNA. (Gene Ontology, GO_0005760))
NCBP1, NCBP2 (nuclear cap binding complex; A conserved heterodimeric protein complex that binds to the 5' terminal cap structure m7G(5')ppp(5')N of nascent eukaryotic RNA polymerase II transcripts such as pre-mRNA and U snRNA. The consists of proteins known as CBP20 and CBP80, binds to cap structures in the nucleus, and is involved in pre-mRNA splicing, 3'-end formation, and RNA nuclear export. (Gene Ontology, GO_0005846))

Collection: GO Cellular Component Annotations 2015
